Organism: Mus musculus
Source: miEAA, MNDR precursor

microRNAs (1):
mmu-mir-130a

microRNA set: Ovarian neoplasms
